Testicular Dysfunction
Homo sapiens, Harmonizome dataset DisGeNET Gene-Disease Associations

Link: https://www.disgenet.org/browser/0/1/0/C0405581
Set type: disease
Association: gene-disease associations curated from genetic association studies
Measurement: genetic association by data aggregation from genome-wide association and other genetic association studies

Genes (12):
- ABCD1 (ATP binding cassette subfamily D member 1)
- ADIPOQ (adiponectin, C1Q and collagen domain containing)
- ESR1 (estrogen receptor 1)
- ESR2 (estrogen receptor 2)
- INS (insulin)
- KISS1R (KISS1 receptor)
- LEP (leptin)
- LEPR (leptin receptor)
- MAMLD1 (mastermind like domain containing 1)
- NUCB2 (nucleobindin 2)
- SHBG (sex hormone binding globulin)
- TLR4 (toll like receptor 4)
